Organism: Homo sapiens
Source: DSigDB
Evidence: text mining of abstracts

Genes named with it (185):
- ABCA1: PMID 23543673, 21193031, 23886925, 24039583, 21288566, 21490148
- ACE: PMID 23870945, 21683974, 21656050, 23500793, 24804027, 20842928
- ACHE: PMID 21194010, 21194010, 23487286, 21366957, 20158466, 23340335
- ACKR5: PMID 19817625, 20463934, 22523321, 20544912, 20572147, 21183736
- ACO1: PMID 24368185, 22585610, 23590984, 23590984, 23590984, 21768339
- AGT: PMID 24682751, 21372165, 19965779, 22898098, 20431588, 20420206
- ALB: PMID 21092412, 20204263, 22134224, 21039930, 21816437, 22237223
- APP: PMID 24867889, 22121980, 21177866, 22900545, 24586016, 23931435
- ASPA (aspartoacylase): PMID 23187302, 24316804, 21940100, 22579919, 21528696, 21150872
- ATP13A2: PMID 21060012, 20310007, 22743658, 22515743, 23814539, 23212724
- ATP1B1: PMID 23350649, 21705588, 23624722, 19915041, 22166211, 24760325
- ATP4A: PMID 20448223, 23262070, 23775668, 22791730, 21325567, 21974773
- ATP8A2: PMID 24856108, 22881354, 20463401, 20381111, 21196305, 22201791
- AURKB: PMID 24607288, 23761801, 20562445, 24648157, 21490148, 21965832
- BCL2: PMID 24204136, 23216540, 21346313, 23688756, 20229123, 23686547
- BDNF-AS: PMID 24303168, 23631927, 24074845, 21949858, 21949858, 23759119
- BMP6 (bone morphogenetic protein 6): PMID 24746831, 20537480, 21703414, 21703414, 20164366, 22517766
- C19orf12: PMID 23166001, 23278385, 24586779, 22691760, 24209434, 23269600
- CASP3 (caspase 3): PMID 21675852, 23186922, 21331377, 23314954, 23216540, 22331707
- CBX8: PMID 20678860, 21195058, 21616139, 22415943, 23476651, 20130467
- CCL3: PMID 22274554, 21893141, 22745544, 23554026, 21637340, 21819260
- CD34 (CD34 molecule): PMID 23579062, 20398566, 24666342, 20398288, 22716208, 24281022
- CD4: PMID 22236211, 22203815, 22958630, 24568117, 24169121, 21996271
- CD68: PMID 19797426, 24402186, 24555600, 23067079, 21791632, 22091619
- CD8A: PMID 25052967, 21076126, 21706330, 23772771, 24334706, 24678217
- CDKN2A: PMID 21480963, 24338419, 21375360, 23403335, 21615276, 22952676
- CDT1: PMID 23750076, 20153493, 21459419, 24345773, 24345773, 22262835
- CFB: PMID 21691775, 24083613, 24945700, 24749382, 23636592, 24797546
- CHMP2B: PMID 24833704, 20005467, 24290248, 22492739, 21777657, 24854545
- CP: PMID 22297984, 24615902, 24615902, 24921009, 24921009, 23548912
- CROT (carnitine O-octanoyltransferase): PMID 22263718, 23818091, 20637874, 24415296, 23389977, 21453404
- CSF2: PMID 22096640, 20731582, 20731582, 22171055, 20332500, 23333678
- CSN2: PMID 22097890, 21345353, 21400718, 22043881, 22863988, 22533996
- CXCR1: PMID 21503345, 22760971, 24918160, 24169923, 21520927, 20521762
- CYCS (cytochrome c, somatic): PMID 22817703, 23176476, 21359406, 22546244, 23458571, 24823442
- CYGB: PMID 24809043, 21530484, 21545342, 22295711, 24523110, 23427827
- CYLD: PMID 20355703, 22452195, 21530997, 21344658, 23816452, 22963384
- CYP2B6: PMID 22251775, 23427827, 21315474, 20516602, 21956429, 19947890
- CYP2C8: PMID 23427827, 22470372, 21797232, 21797232, 20385561, 20201779
- CYREN: PMID 20432367, 20187188, 20133720, 22101579, 21932259, 21571076
- DDR2: PMID 20883794, 22387619, 24176013, 22035019, 24236493, 22037579
- DECR1: PMID 19914817, 21591685, 22439765, 22050893, 21364295, 24101689
- DIANPH: PMID 22303745, 24658193, 22749805, 23211342, 20337742, 22978744
- DNER: PMID 22100054, 21174978, 20651443, 22616985, 24720229, 22204836
- EMCN: PMID 21072359, 22332831, 20498935, 24306541, 23782800, 21055448
- EPHB2: PMID 20701626, 20385128, 24722253, 19582572, 20640916, 21887333
- EREG: PMID 23772161, 21074487, 23567797, 24757857, 24823990, 23138502
- F3: PMID 20219684, 21177636, 22893023, 21631187, 22081981, 22924933
- F9: PMID 21721945, 20678169, 23896525, 24318927, 20637874, 22738762
- FAAH (fatty acid amide hydrolase): PMID 19737089, 21596862, 22747465, 22138393, 21245873, 22701652
- FECH: PMID 21250913, 21818622, 24649748, 24389303, 21513996, 23246125
- FGD1: PMID 24844830, 24868964, 22171516, 20726252, 21145164, 23583343
- FGF23: PMID 22465847, 22023931, 23180041, 23180041, 23902731, 24867675
- FLT3LG: PMID 24374633, 21426995, 23698596, 23772831, 22800624, 20491998
- FLVCR1 (FLVCR choline and heme transporter 1): PMID 21829797, 19444629, 22992020, 21238504, 19444633, 21593354
- FTH1 (ferritin heavy chain 1): PMID 22585610, 23801774, 23891591, 21545274, 24023635, 20152905
- FTL: PMID 24662374, 22818529, 22585610, 23404831, 22020807, 22043922
- FXN: PMID 20307653, 23429177, 20087498, 23049850, 22897349, 20108066
- GAA: PMID 24779923, 20090835, 22127629, 21985033, 22859693, 21830088
- GCH1: PMID 22259026, 22591427, 20532043, 20556443, 22037579, 22315574
- GDF15: PMID 20210929, 20210929, 22616985, 22055205, 20473416, 22372334
- GFAP: PMID 20157260, 22693571, 22471431, 21971404, 23368675, 21698251
- GGH: PMID 24798947, 20662342, 20404557, 22679180, 22694331, 20802456
- GJA1: PMID 19850762, 22057405, 21816641, 22127788, 23166001, 20405671
- GLI2: PMID 20038463, 23314954, 22882431, 24293278, 24184477, 21126372
- GLRX: PMID 22583368, 21769609, 21769609, 22616008, 22523368, 22389494
- GLRX3: PMID 22616008, 22523368, 23045394, 23916750, 24591629, 23292141
- GPSM3: PMID 23448214, 22460343, 23403147, 22643424, 20451949, 21058671
- GPX1: PMID 22173827, 20444692, 22184448, 21421058, 22433920, 22264352
- GSTK1: PMID 24129839, 20142993, 23828197, 22262835, 24388910, 19838709
- HAMP: PMID 21430252, 19773263, 22675794, 23078160, 23828883, 22055522
- HBA1: PMID 23577263, 22321933, 20398566, 22276177, 20812185, 24818016
- HBB: PMID 24660763, 21545582, 21311364, 22797993, 23636176, 24549136
- HBG2: PMID 20374863, 23798277, 22863430, 23820077, 21647486, 23364793
- HEBP1: PMID 23454680, 22591204, 24160637, 22693571, 23574943, 22089858
- HEPH: PMID 23640881, 22961397, 21462112, 22575541, 21061168, 20019163
- HFE: PMID 22685083, 20308595, 20425479, 23103327, 23427800, 22942860
- HIF1A: PMID 22281055, 22198321, 20095867, 20702690, 22207682, 20354189
- HJV: PMID 22043450, 21054916, 22875629, 24161741, 22398782, 21113736
- HMOX1: PMID 24700716, 21206920, 23454680, 23454680, 21079975, 22923613
- HMOX2: PMID 22923613, 21668870, 20118244, 20860760, 21709601, 21709601
- HP: PMID 22628339, 20521439, 23805519, 23651177, 24812519, 23418677
- HPD: PMID 20518063, 22228180, 21697258, 24037597, 20432512, 20382967
- HPX: PMID 23755951, 24344252, 24434646, 24979072, 20884052, 21601942
- HSD17B6 (hydroxysteroid 17-beta dehydrogenase 6): PMID 23687275, 21296609, 23176456, 21980953, 22661703, 21265790
- HSPA4: PMID 23026703, 20232199, 23186922, 22280558, 20043217, 22611355
- ICAM1: PMID 22207322, 23400400, 23400400, 22968581, 22968581, 21295135
- IDUA: PMID 21695907, 20546462, 20627488, 20358149, 24167605, 23642204
- IFNG (interferon gamma): PMID 23328867, 20698320, 20850986, 21110973, 20039303, 20470046
- IGFBP1: PMID 21921812, 21731623, 21705979, 24452233, 22492039, 20662342
- IGLL1: PMID 22923718, 23586843, 22977967, 21972868, 21906683, 22661857
- IGLL2P: PMID 21594695, 22309054, 23472860, 22820731, 25031849, 20617289
- IGLL3P: PMID 23156123, 20429906, 22542257, 21683094, 23399807, 23514767
- IL10: PMID 21413929, 23317919, 23850671, 23270587, 22088320, 20197106
- IL27: PMID 24708293, 21747807, 22611355, 22088320, 23460869, 23419879
- IL4: PMID 24808641, 20731582, 21110973, 21734065, 22114506, 20511666
- IL6: PMID 22701318, 21095135, 24225901, 21733041, 20646353, 23462017
- INS (insulin): PMID 21220699, 20719068, 24904417, 22581389, 21197715, 23658638
- IREB2: PMID 20711443, 22580926, 24778179, 24778179, 22253436, 22648410
- IRF6: PMID 22235126, 24462835, 24332064, 22634254, 22752907, 21888525
- ISYNA1: PMID 23270587, 23820077, 22471431, 23476046, 20952607, 24376801
- JAK2: PMID 22682226, 22631035, 20597963, 22203487, 22203487, 22997499
- JUP: PMID 21167257, 21676174, 23451045, 22278668, 22684732, 20581318
- KAT5 (lysine acetyltransferase 5): PMID 20083469, 20190247, 22575608, 23992252, 20730698, 20197532
- KCNJ14: PMID 21907291, 23396000, 24164190, 21963719, 21859852, 19231146
- KCNJ3: PMID 23712110, 22260751, 21235171, 21676545, 22066524, 22344042
- KRT6B: PMID 20648929, 22271905, 20199076, 23332879, 22295624, 21528414
- LCN2: PMID 21978368, 19863663, 22389496, 20662248, 23946721, 19582588
- LDHA (lactate dehydrogenase A): PMID 19883235, 23025823, 22409346, 24407785, 23055726, 22409062
- LEP: PMID 23292909, 20808936, 23841713, 20877286, 20226139, 20375185
- LNPEP: PMID 20171283, 24029696, 23773025, 20121236, 22155426, 24794582
- LTF: PMID 20145976, 22232242, 22988421, 22292559, 22332867, 24444915
- LYZ: PMID 22366664, 24988022, 21284219, 21115017, 24080469, 24115239
- MAOB (monoamine oxidase B): PMID 24890404, 22340208, 20162187, 21279230, 23376471, 23190031
- MAPK3: PMID 22068601, 20385128, 23109389, 22198484, 22808323, 23036813
- MMP9: PMID 20551644, 21229381, 21683124, 20633248, 22789928, 22789928
- MPO: PMID 21207581, 23135603, 21687966, 21768097, 21899004, 23164623
- MRPL23 (mitochondrial ribosomal protein L23): PMID 22585610, 20005574, 20051106, 20141569, 24703664, 20502498
- MSC: PMID 21711732, 24523056, 23993301, 20119572, 23710709, 23850832
- MTOR: PMID 23043912, 23195016, 20597963, 21669177, 23303869, 23603494
- MTR: PMID 20130410, 21982618, 21698703, 21563237, 21602503, 22968543
- NDUFA5: PMID 21249223, 21081478, 19914817, 20407804, 22400117, 22514553
- NFKB2: PMID 22825839, 23879587, 24120471, 19744503, 20534700, 22019824
- NOC2L: PMID 22071435, 22791436, 23041909, 22133237, 21971948, 20354628
- NR4A3: PMID 19656545, 21800061, 21345583, 23274940, 21435782, 22119308
- OPTN: PMID 23623555, 24347170, 23184367, 22500765, 21699198, 22269107
- PAGR1: PMID 22172990, 22172990, 23076332, 20395538, 20395538, 20961199
- PAH (phenylalanine hydroxylase): PMID 23947706, 21174990, 21751579, 23425894, 24151025, 23747474
- PARP3: PMID 21426424, 20025906, 22983953, 24711810, 22984573, 21918375
- PDC (phosducin): PMID 20131792, 22092340, 24862734, 22515480, 22860070, 24875432
- PDXP: PMID 21115478, 20471481, 20958246, 22531002, 24426079, 24370682
- PHETA1: PMID 21295568, 21738717, 20689801, 21671371, 21124962, 23886925
- PITX1: PMID 22398068, 21626410, 22406834, 24312441, 24868297, 24029696
- PLA2G1B: PMID 24209433, 23736975, 22704260, 20584031, 20584031, 22515743
- PLXNA3: PMID 20056323, 22047220, 21560309, 21408113, 23076615, 23867839
- PMCH: PMID 23007811, 23715364, 23033935, 21165719, 22151199, 23448533
- PNPLA3: PMID 20888657, 23902953, 20833989, 22961109, 22153517, 22719876
- POLD4: PMID 20701626, 20573724, 22746342, 24722253, 24107964, 20056127
- PPARG: PMID 22082307, 20708591, 23009391, 20929261, 21630220, 24726899
- PPP1R12A: PMID 24402186, 21771756, 20517154, 24778180, 20377990, 23840921
- PRDX1: PMID 23397885, 24639875, 21338777, 20379702, 23326430, 22046318
- PRDX2: PMID 21894542, 21277822, 19787431, 21264406, 21883791, 21604047
- PRSS3: PMID 20170735, 23988809, 24804032, 23186699, 24723915, 24595088
- PTH: PMID 22177717, 22995395, 20941516, 23813442, 21832027, 22889119
- PVALB: PMID 23412555, 24717844, 22385864, 20675544, 22236554, 20568729
- REXO1L1P: PMID 21421058, 23255050, 21963688, 21525198, 24745718, 20561587
- RHO: PMID 24615430, 21637340, 24396966, 22736611, 20975760, 24106113
- RNASEH2A: PMID 22972891, 22232013, 23227165, 23580428, 23580428, 23580428
- ROS1: PMID 22728929, 22910858, 22417707, 23092063, 23805839, 23403158
- SETD2: PMID 22082307, 22710383, 22938093, 23080185, 24412237, 23376471
- SIL1: PMID 24273932, 22074126, 22095327, 21401854, 24396593, 20712782
- SLC11A1: PMID 21843864, 21182194, 23231606, 22067109, 23700971, 20228245
- SLC17A5: PMID 22173758, 22002003, 19887097, 22718301, 22306240, 24693535
- SLC25A16 (solute carrier family 25 member 16): PMID 21081255, 23058926, 23768050, 21676545, 23969152, 20818962
- SLC25A20: PMID 22097065, 20334521, 24028003, 22125917, 20698276, 20527180
- SLC39A14: PMID 24927598, 22297381, 22085543, 22318508, 22322235, 22137264
- SLC40A1: PMID 22281055, 21901657, 22357659, 23717323, 22246570, 23219683
- SLC4A1: PMID 24723833, 20887314, 23755843, 23708637, 23650006, 20430895
- SLC7A1 (solute carrier family 7 member 1): PMID 22636767, 21497179, 21695759, 22516655, 22293093, 23403158
- SMAD1 (SMAD family member 1): PMID 22449175, 20363739, 22847740, 23036813, 20065295, 21488083
- SNRPB: PMID 23981707, 21330722, 23590945, 23274940, 23523909, 21371733
- SOD1: PMID 22424123, 22435664, 19818880, 24631590, 22061896, 20188840
- SPRR2A: PMID 20521439, 23589812, 21705985, 20957417, 22827738, 21316675
- STAT3: PMID 22682226, 20091060, 23110054, 23390933, 21628413, 23662810
- TAS2R62P (taste 2 receptor member 62, pseudogene): PMID 22465025, 23712241, 20942381, 23747063, 20454661, 22514709
- TFR2: PMID 21054916, 20133002, 21245482, 21245482, 20096706, 20537480
- TFRC: PMID 21872645, 21704079, 23019921, 23900040, 23723737, 23723739
- TLR4 (toll like receptor 4): PMID 24697209, 21747807, 24295653, 19841637, 22514302, 22544439
- TMPRSS6: PMID 22509377, 24175968, 20719010, 20719010, 21198378, 20738301
- TNF: PMID 24363366, 24098508, 23351230, 24850829, 22586395, 24808641
- TNFAIP1: PMID 23444715, 21167687, 21697537, 21120284, 21653802, 22941336
- TP53: PMID 24273427, 24685134, 24685134, 24112172, 20041757, 22537542
- TPP2: PMID 23063249, 22133555, 20091370, 22461996, 21689644, 22290531
- TRAPPC9: PMID 22939643, 23936951, 22137666, 21440406, 22714031, 22790271
- TSC1: PMID 23024788, 21979745, 20302129, 20448661, 20448661, 23454628
- TXN: PMID 24804570, 22523368, 21478822, 23198979, 21740925, 23397885
- TYR: PMID 24816606, 20298461, 21625983, 20638481, 20153334, 22206912
- TYRP1: PMID 20934088, 23840912, 21190709, 24338419, 20886098, 21269501
- UBL4A: PMID 22890840, 21424525, 22692768, 23229194, 24140290, 22534063
- VCAM1: PMID 22879583, 23696701, 23696701, 23052973, 22456323, 22923719
- VEGFA: PMID 21294962, 21358548, 20552286, 23737520, 21193031, 23811391
- VIPR1 (vasoactive intestinal peptide receptor 1): PMID 23658638, 23770919, 21124797, 24952166, 22415494, 21426888
- WNT2: PMID 23092063, 19650690, 24719864, 23523353, 22610083, 21947861
- XDH: PMID 24140402, 21787183, 22577491, 22256677, 21570952, 21215311
- YWHAG: PMID 20129667, 22498118, 22173758, 19944463, 22921191, 24529413

Compound: IRON
